neutrophil-mediated killing of bacterium
Sus scrofa, Gene Ontology annotations

The directed killing of a bacterium by a neutrophil.

Identifier: GO:0070944
Synonyms: neutrophil mediated killing of bacterium
Parent terms: is a neutrophil-mediated killing of symbiont cell; part of defense response to bacterium
Child terms with annotated genes: neutrophil-mediated killing of gram-negative bacterium (3)
Aspect: biological process
Evidence codes: IEA electronic annotation

Genes annotated directly: involved in, IEA (4):
AZU1 ELANE MPO PCYOX1L

Further genes annotated to more specific terms (2):
- DAO (D-amino acid oxidase)
- F2 (coagulation factor II, thrombin)
